# abnormal fear/anxiety-related behavior

Organism: Mus musculus (genes given as human orthologs)
Source: Harmonizome dataset MPO Gene-Phenotype Associations
Set type: phenotype
Association: gene-phenotype associations from phenotyping studies of knockout mice
Measurement: association by various assays depending on phenotype

An abnormality of fear/anxiety-related behavior, which may relate to either abnormally reduced fear/anxiety-related response or increased fear/anxiety-related response. (Human Phenotype Ontology, HP_0100852)

Genes (251):
ABCA2, ADCY8, ADCYAP1, ADCYAP1R1, ADGRL3, ADORA1, ADORA2A, ADRA1B, AGTR2, AKAP5, ALS2, APOE, APP, ARAF, ARC, ARHGEF9, ARSG, ARX, ASPA, ATAT1, ATF7, ATP1A1, ATP1A2, ATP1A3, AVPR1A,
B3GALT2, B3GNT2, B4GALT5, BACE1, BBS4, BDNF, CACNA1B, CACNA1C, CACNA1E, CACNB4, CADPS2, CAMK2A, CAMK4, CCKBR, CDK5R1, CDKL5, CER1, CERS1, CHD6, CHL1, CHRNA4, CHRNA7, CHRNB2, CLCN6, CNIH1,
CNR1, COMT, CPEB3, CPLX2, CREM, CRHBP, CRHR1, CRHR2, CSGALNACT1, CSK, CSMD1, CTNS, DCDC2, DDC, DISC1, DLG4, DLGAP3, DRD1, DRD2, DRD3, DUSP1, DYNC1LI1, EHMT1, ELFN1, EMC10,
EPM2AIP1, ESR1, ESR2, FABP7, FAM3D, FEV, FGFBP3, FKBP5, FMR1, FOLH1, FOS, FSHR, FXR2, FYN, GABBR1, GABBR2, GABRA1, GABRD, GABRG2, GAD2, GBX1, GIT1, GJB6, GM2A, GPR19,
GPR26, GPR83, GRIA1, GRIA4, GRIK2, GRIN1, GRIN2A, GRIN2B, GRIN3B, GRM2, GRM3, GRM8, GRN, GTF2I, GTF2IRD1, HCN1, HDC, HPRT1, HRH3, HSD17B4, HTR1A, HTR1B, HTR2A, HTR4, HYDIN,
IDS, IDUA, IFNG, IGF2BP1, IL1R1, IL6, INS, KALRN, KCNC2, KCNH5, KCNIP3, KCNJ11, KIF13A, L1CAM, LPAR5, LRP5, LRRC7, LRRN1, LRRTM1, LSAMP, LYPD1, MAOA, MAP2, MAP6, MAPK8IP2,
MAPT, MAS1, MC2R, MCHR1, MDK, MECP2, MMP24, MPST, MYG1, MYO7A, NAGLU, NDST3, NENF, NLGN3, NOS1, NOS3, NPAS3, NPAS4, NPEPPS, NPY, NPY2R, NR4A2, NTAN1, NTRK2, OPHN1,
OPRD1, OTC, OXT, PCSK1N, PDYN, PENK, PITX3, PLAT, PLAUR, PPARGC1A, PRKCG, PRKCZ, PRKN, PRSS12, PSAP, PTCH1, PTPRA, PTPRG, RAI1, RASD2, RGS2, RIC8A, RLN3, RNF103, RYR3,
S100A1, S100A10, SCN8A, SEPTIN5, SERPINI1, SHANK1, SHANK2, SHANK3, SLC17A7, SLC18A2, SLC2A3, SLC4A10, SLC6A2, SLC6A3, SLC6A4, SLITRK1, SLITRK5, SNAP25, SP4, SPPL3, SPRED1, SRR, SSTR2, STX1A, SV2C,
SYNGAP1, SYNPO, TAC1, TACR1, TACR3, TBX1, TDO2, THRA, TLR3, TMEM43, TNC, TNF, TOM1L2, TPH2, TRHR, TRPC5, TRPV1, TUBA1A, UBR1, UCN, ULK2, USP46, VAMP7, VIM, WASF1,
WFS1

Link: http://www.informatics.jax.org/searches/Phat.cgi?id=MP:0002065
